inorganic cation transmembrane transport
Homo sapiens, Harmonizome dataset GO Biological Process Annotations 2015

A process in which an inorganic cation is transported from one side of a membrane to the other by means of some agent such as a transporter or pore. (Gene Ontology, GO_0098662)

Link: http://amigo.geneontology.org/amigo/term/GO:0098662
Set type: biological process

Genes (450):
ABCB11 ABCC8 ABCC9 ACACA ACACB AOC1 AQP1 ASIC1 ASIC2 ASIC3 ASIC4 ASIC5 ATOX1 ATP12A ATP1A1 ATP1A2 ATP1A3 ATP1A4 ATP1B1 ATP1B2 ATP1B3 ATP2A1 ATP2A2 ATP2A3 ATP2B1
ATP2B2 ATP2B3 ATP2B4 ATP2C1 ATP2C2 ATP4A ATP4B ATP5F1A ATP5F1B ATP5F1C ATP5F1D ATP5F1E ATP5MC1 ATP5MC2 ATP5MC3 ATP5ME ATP5MF ATP5MG ATP5MGL ATP5PB ATP5PD ATP5PF ATP5PO ATP6AP1 ATP6AP1L
ATP6V0A1 ATP6V0A2 ATP6V0A4 ATP6V0B ATP6V0C ATP6V0D1 ATP6V0D2 ATP6V0E1 ATP6V0E2 ATP6V1A ATP6V1B1 ATP6V1B2 ATP6V1C1 ATP6V1C2 ATP6V1E1 ATP6V1E2 ATP6V1F ATP6V1G1 ATP6V1G2 ATP6V1G3 ATP6V1H ATP7A ATP7B CACFD1 CACNA1A
CACNA1B CACNA1C CACNA1D CACNA1E CACNA1F CACNA1G CACNA1H CACNA1I CACNA1S CACNA2D1 CACNA2D2 CACNA2D3 CACNA2D4 CACNB1 CACNB2 CACNB3 CACNB4 CACNG1 CACNG2 CACNG3 CACNG4 CACNG5 CACNG6 CACNG7 CACNG8
CALHM1 CATSPER1 CATSPER2 CATSPER3 CATSPER4 CCS CCT8L2 CHRNA10 CHRNA9 CNGA1 CNGA2 CNGA3 CNGA4 CNGB1 CNGB3 COA6 COX10 COX11 COX15 COX4I1 COX4I2 COX5A COX5B COX6A1 COX6A2
COX6B1 COX6B2 COX6C COX7A1 COX7A2 COX7A2L COX7B COX7B2 COX7C COX8A COX8C COXFA4 CPT1A CPT1B CPT2 CUL5 CYB5A DMAC2L FKBP1A FKBP1B FXYD2 FXYD4 GAS6 GPM6A GRIN1
GRIN2A GRIN2B GRIN3A GRIN3B GRM7 HCN1 HCN2 HCN3 HCN4 HPN HTR3A IL1RAPL1 ITGAV ITPR1 ITPR2 ITPR3 JPH2 JPH3 KCNA1 KCNA10 KCNA2 KCNA3 KCNA4 KCNA5 KCNA6
KCNA7 KCNAB1 KCNAB2 KCNAB3 KCNB1 KCNB2 KCNC1 KCNC2 KCNC3 KCNC4 KCND1 KCND2 KCND3 KCNE1 KCNE2 KCNE3 KCNE4 KCNE5 KCNF1 KCNG1 KCNG2 KCNG3 KCNG4 KCNH1 KCNH2
KCNH3 KCNH4 KCNH5 KCNH6 KCNH7 KCNH8 KCNIP1 KCNIP2 KCNIP3 KCNIP4 KCNJ1 KCNJ10 KCNJ11 KCNJ12 KCNJ13 KCNJ14 KCNJ15 KCNJ16 KCNJ2 KCNJ3 KCNJ4 KCNJ5 KCNJ6 KCNJ8 KCNJ9
KCNK1 KCNK10 KCNK12 KCNK13 KCNK15 KCNK16 KCNK17 KCNK18 KCNK2 KCNK3 KCNK4 KCNK5 KCNK6 KCNK7 KCNK9 KCNMA1 KCNMB1 KCNMB2 KCNMB3 KCNMB4 KCNN1 KCNN2 KCNN3 KCNN4 KCNQ1
KCNQ2 KCNQ3 KCNQ4 KCNQ5 KCNS1 KCNS2 KCNS3 KCNT1 KCNT2 KCNU1 KCNV1 KCNV2 LOXHD1 MCOLN1 MCOLN2 MCOLN3 MCU MICU1 MS4A12 MT-ATP6 MT-ATP8 MT-CO1 MT-CO2 MT-CO3 MT-CYB
MTMR6 NALCN NCS1 NNT OPRM1 ORAI1 P2RX1 P2RY12 PANX1 PDE2A PKD1 PKD1L1 PKD1L3 PKD2 PKD2L1 PKD2L2 PKDREJ PRKAA2 PRKAB2 PRKAG2 PSEN1 RASA3 REST RHAG RHBG
RHCE RHCG RHD RYR1 RYR2 RYR3 SCARA5 SCN10A SCN11A SCN1A SCN1B SCN2A SCN2B SCN3A SCN3B SCN4A SCN4B SCN5A SCN7A SCN8A SCN9A SCNN1A SCNN1B SCNN1D SCNN1G
SHROOM2 SLC11A1 SLC11A2 SLC12A2 SLC12A3 SLC13A1 SLC13A4 SLC17A2 SLC17A3 SLC17A4 SLC17A7 SLC18A3 SLC20A1 SLC20A2 SLC22A1 SLC22A16 SLC22A3 SLC22A4 SLC22A5 SLC23A1 SLC24A1 SLC24A2 SLC24A3 SLC24A4 SLC24A5
SLC25A20 SLC25A25 SLC25A37 SLC30A1 SLC30A3 SLC30A4 SLC30A5 SLC30A6 SLC30A8 SLC31A1 SLC31A2 SLC34A2 SLC34A3 SLC36A1 SLC36A2 SLC36A3 SLC39A1 SLC39A12 SLC39A13 SLC39A14 SLC39A2 SLC39A3 SLC39A4 SLC39A6 SLC39A8
SLC3A2 SLC40A1 SLC47A1 SLC4A10 SLC4A11 SLC4A4 SLC4A5 SLC4A7 SLC4A8 SLC4A9 SLC5A5 SLC6A3 SLC8A1 SLC8A2 SLC8A3 SLC8B1 SLC9A1 SLC9A2 SLC9A3 SLC9A4 SLC9A5 SLC9A6 SLC9A7 SLC9A8 SLC9A9
SLC9B1 SLC9B2 SLC9C1 SLC9C2 SLC9D1 SMDT1 STIM2 STOML2 SURF1 TCIRG1 TMC1 TMC2 TMEM266 TMEM37 TMEM38A TMEM38B TPCN1 TPCN2 TRAPPC10 TRPA1 TRPC1 TRPC3 TRPC4 TRPC4AP TRPC5
TRPC6 TRPC7 TRPM1 TRPM2 TRPM3 TRPM4 TRPM5 TRPM6 TRPM7 TRPM8 TRPV1 TRPV2 TRPV3 TRPV4 TRPV5 TRPV6 TTYH1 UQCR10 UQCR11 UQCRC1 UQCRFS1 UQCRH UQCRQ VPS9D1 ZP3
